# Hemoptysis

Organism: Homo sapiens
Source: Rat Genome Database disease ontology annotations
Evidence codes: IAGP association of genotype and phenotype

Expectoration or spitting of blood originating from any part of the RESPIRATORY TRACT, usually from hemorrhage in the lung parenchyma (PULMONARY ALVEOLI) and the BRONCHIAL ARTERIES.

Genes annotated directly (1):
- COL4A1 (collagen type IV alpha 1 chain): IAGP from ClinVar PMID:25741868

Identifier: DOID:9004139
Synonyms: Hemoptyses
Parent terms: is a lung disease; is a Respiratory Signs and Symptoms; is a Hemorrhage
